GO term: phosphopantetheine binding
Species: Sus scrofa
Database: Gene Ontology annotations
Description: Binding to phosphopantetheine, the vitamin pantetheine 4'-(dihydrogen phosphate).
Identifier: GO:0031177
Parent terms: is a vitamin binding; is a anion binding; is a modified amino acid binding; is a sulfur compound binding
Aspect: molecular function
Evidence codes: IEA electronic annotation

Genes annotated directly (1):
- FASN (fatty acid synthase): enables, IEA
